peroxisomal importomer complex
Macaca mulatta, Gene Ontology annotations

A protein complex responsible for transporting proteins into the peroxisomal matrix. An example of this complex is Pex14 found in S. cerevisae which has 9 core components and 12 transient interaction partners.

Identifier: GO:1990429
Synonyms: peroxisomal import pore; peroxisomal protein import machinery
Parent terms: is a transporter complex
Aspect: cellular component
Evidence codes: IBA biological aspect of ancestor; IEA electronic annotation

Genes annotated directly (2):
- PEX13 (peroxisomal biogenesis factor 13): part of, IBA; IEA
- PEX14 (peroxisomal biogenesis factor 14): part of, IBA; IEA
